# Ciliary Dyskinesia

Organism: Homo sapiens
Source: Harmonizome dataset DisGeNET Gene-Disease Associations
Set type: disease
Association: gene-disease associations curated from genetic association studies
Measurement: genetic association by data aggregation from genome-wide association and other genetic association studies

A deviation from the normally well coordinated pattern of intracellular and intercellular synchrony of motile cilia. Dyskinetic cilia usually beat out of synchrony relative to neighboring cilia. (Human Phenotype Ontology, HP_0012265)

Genes (48):
- CCDC39 (coiled-coil domain 39 molecular ruler complex subunit)
- CCDC40 (coiled-coil domain 40 molecular ruler complex subunit)
- CCNO (cyclin O)
- CDCA7L (cell division cycle associated 7 like)
- CFAP221 (cilia and flagella associated protein 221)
- CFAP298 (cilia and flagella associated protein 298)
- CFAP300 (cilia and flagella associated protein 300)
- DNAAF1 (dynein axonemal assembly factor 1)
- DNAAF11 (dynein axonemal assembly factor 11)
- DNAAF19 (dynein axonemal assembly factor 19)
- DNAAF2 (dynein axonemal assembly factor 2)
- DNAAF3 (dynein axonemal assembly factor 3)
- DNAAF4 (dynein axonemal assembly factor 4)
- DNAAF5 (dynein axonemal assembly factor 5)
- DNAAF6 (dynein axonemal assembly factor 6)
- DNAH1 (dynein axonemal heavy chain 1)
- DNAH11 (dynein axonemal heavy chain 11)
- DNAH5 (dynein axonemal heavy chain 5)
- DNAH8 (dynein axonemal heavy chain 8)
- DNAH9 (dynein axonemal heavy chain 9)
- DNAI1 (dynein axonemal intermediate chain 1)
- DNAI2 (dynein axonemal intermediate chain 2)
- DNAJB13 (DnaJ heat shock protein family (Hsp40) member B13)
- DNAL1 (dynein axonemal light chain 1)
- DRC1 (dynein regulatory complex subunit 1)
- DRC2 (dynein regulatory complex subunit 2)
- DRC4 (dynein regulatory complex subunit 4)
- FAM187A (family with sequence similarity 187 member A)
- FOXJ1 (forkhead box J1)
- GAS2L2 (growth arrest specific 2 like 2)
- HYDIN (HYDIN axonemal central pair apparatus protein)
- LRRC56 (leucine rich repeat containing 56)
- MCIDAS (multiciliate differentiation and DNA synthesis associated cell cycle protein)
- NME8 (NME/NM23 family member 8)
- ODAD1 (outer dynein arm docking complex subunit 1)
- ODAD2 (outer dynein arm docking complex subunit 2)
- ODAD3 (outer dynein arm docking complex subunit 3)
- ODAD4 (outer dynein arm docking complex subunit 4)
- OFD1 (OFD1 centriole and centriolar satellite protein)
- RPGR (retinitis pigmentosa GTPase regulator)
- RSPH1 (radial spoke head component 1)
- RSPH3 (radial spoke head 3)
- RSPH4A (radial spoke head component 4A)
- RSPH9 (radial spoke head component 9)
- SPAG1 (sperm associated antigen 1)
- SPEF2 (sperm flagellar and cilia associated 2)
- STK36 (serine/threonine kinase 36)
- ZMYND10 (zinc finger MYND-type containing 10)

Link: https://www.disgenet.org/browser/0/1/0/C1837615
